Abnormal placental membrane morphology
Homo sapiens, Human Phenotype Ontology gene annotations

Structural anomaly of the fetal membranes (also known as the amniochorionic or placental membranes), which comprise a vital intrauterine compartment, where they perform mechanical, immune, and endocrine functions to promote growth of the fetus and protection from environmental adversity. Amniochorionic membranes anatomically consist of a single layer of cuboidal amnion epithelial cells, chorionic trophoblasts, and scattered fibroblasts connected by a layer of type IV collagen-rich extracellular matrix.

Identifier: HP:0011409
Synonyms: Abnormality of placental membranes
Parent terms: is a Abnormalities of placenta or umbilical cord
Child terms with annotated genes: Amniotic constriction ring (22); Spontaneous chorioamniotic separation (1)

Genes with this phenotype in their diseases (2):
- TBC1D24 (TBC1 domain family member 24): DOORS syndrome (ORPHA:79500, very rare)
- ATP6V1B2 (ATPase H+ transporting V1 subunit B2): DOORS syndrome (ORPHA:79500, very rare)

Further genes annotated to more specific terms (23):
ABCA12, ALOX12B, ALOXE3, ASPRV1, COL3A1, CYP4F22, FERMT1, GJA1, GJB2, GLE1, KANK2, KRT1, LIPN, LORICRIN, NIPAL4, POMP, SDR9C7, SMARCAD1, SULT2B1, TGM1, TP63, TRPV3, ZMPSTE24
